Phenotype: decreased platelet serotonin level
Species: Mus musculus
Database: Mouse Genome Informatics, Mammalian Phenotype annotations of single-gene genotypes
Description: reduced amount in platelets of serotonin, a biochemical messenger and regulator, found in the CNS, gastrointestinal tract, and produced by platelets that mediates neurotransmission, gastrointestinal motility, hemostasis, and cardiovascular integrity
Identifier: MP:0004725
Synonyms: decreased platelet 5-HT level; decreased platelet 5-hydroxytryptamine level; decreased platelet enteramine level; decreased platelet hippophaine level; decreased platelet hydroxytryptamine level; reduced platelet serotonin level
Parent terms: is a abnormal platelet serotonin level; is a decreased serotonin level

Genes whose perturbation gives this phenotype (16):
- Rab27a (RAB27A, member RAS oncogene family): Rab27a<ash>/Rab27a<ash> PMID:10859366; Rab27a<ash>/Rab27a<ash> PMID:17062724; Rab27a<ash>/Rab27a<ash> PMID:12070017
- Hps3 (HPS3, biogenesis of lysosomal organelles complex 2 subunit 1): Hps3<coa>/Hps3<coa> PMID:3408670
- Hps4 (HPS4, biogenesis of lysosomal organelles complex 3 subunit 2): Hps4<le>/Hps4<le> PMID:2369371
- Bloc1s4 (biogenesis of lysosomal organelles complex-1, subunit 4, cappuccino): Bloc1s4<cno>/Bloc1s4<cno> PMID:11110696
- Bloc1s5 (biogenesis of lysosomal organelles complex-1, subunit 5, muted): Bloc1s5<mu>/Bloc1s5<mu> PMID:1912584
- Lyst (lysosomal trafficking regulator): Lyst<bg-J>/Lyst<bg-J> PMID:6696991
- Ap3b1 (adaptor-related protein complex 3, beta 1 subunit): Ap3b1<pe>/Ap3b1<pe> PMID:6696991
- Hps5 (HPS5, biogenesis of lysosomal organelles complex 2 subunit 2): Hps5<ru2-mr>/Hps5<ru2-mr> PMID:2369371
- Ap3d1 (adaptor-related protein complex 3, delta 1 subunit): Ap3d1<mh>/Ap3d1<mh> PMID:1912584
- Rabggta (Rab geranylgeranyl transferase, a subunit): Rabggta<gm>/Rabggta<gm> PMID:8490171
- Slc35d3 (solute carrier family 35, member D3): Slc35d3<IAP>/Slc35d3<IAP> PMID:17062724
- Rab27b (RAB27B, member RAS oncogene family): Rab27b<tm1.2Seab>/Rab27b<tm1.2Seab> PMID:17384153
- Slc7a11 (solute carrier family 7 (cationic amino acid transporter, y+ system), member 11): Slc7a11<sut>/Slc7a11<sut> PMID:8699821
- Hps1 (HPS1, biogenesis of lysosomal organelles complex 3 subunit 1): Hps1<ep>/Hps1<ep> PMID:6696991; Hps1<ep>/Hps1<ep> PMID:2369371
- Dtnbp1 (dystrobrevin binding protein 1): Dtnbp1<sdy>/Dtnbp1<sdy> PMID:12923531
- Bloc1s6 (biogenesis of lysosomal organelles complex-1, subunit 6, pallidin): Bloc1s6<pa>/Bloc1s6<pa> PMID:6696991
